# Precocious puberty

Organism: Homo sapiens
Source: Enrichr library Rare Diseases AutoRIF Gene Lists
Set type: genes associated with a disease
Resource: https://amp.pharm.mssm.edu/geneshot/

Genes (145):
FST, PRL, EGF, KLHL27, MARCO, TRH, TLE5, RHO, PTER, CYP11B1, LAT, CIT, INS, PROK2, CYP3A5, TP53, GLA, KISS1R, CAST, AREG, SRI, PRKAR1A, INSL3, GHRH, LHCGR,
PROKR2, NR0B1, FAH, FGF8, CEACAM5, DBP, HESX1, GNRHR, STK11, FABP4, HLA-B, NSF, ESR1, NF1, PAH, PCNA, CHD7, CHM, GAN, GHR, SDHA, FOS, BAD, FH, LCT,
DDT, GSS, PTH, NOTO, GLI3, EGFR, AKR1C3, HLA-DQB1, CYP21A2, IGF2, AIDA, CYP3A4, GNAS, CALB2, NNT, MKRN3, HBA1, LIN28B, LIN28A, HSD3B2, ADRB2, CYP19A1, IRS1, CRK, FSHR,
FGF23, CYP17A1, CRH, SF1, REN, DLK1, C6, POMC, MYC, TYR, IGF1, SOX9, AGA, KY, STS, IGFBP3, POLE, TSHR, WNT10B, ARC, AMH, LEP, MBP, MARS1, GNRH1,
FGFR1, CYP11A1, PIP, MECP2, MAPDA, LEPR, KISS1, NPY, ANG, GK, HCRT, INHA, SHBG, HSD11B1, DMRT1, TNF, KIT, MLANA, WT1, TACR3, SRY, IGF1R, C3, VDR, RAN,
MSC, C2, TAC3, LHX3, PTGS2, TG, PTEN, IHH, AFP, CA2, MAL, GFAP, CYP11B2, ESR2, ADRB3, SULT2A1, HP, STAR, CTNNB1, FAS
